Organism: Homo sapiens
Source: Harmonizome dataset GO Molecular Function Annotations 2025
Set type: molecular function
Association: gene-molecular function associations from curated gene annotations
Measurement: association by literature curation

Genes (75):
ANO9 ATP2A1 ATP2A2 ATP2A3 ATP2B1 ATP2B3 ATP2B4 ATP2C1 ATP2C2 CACNA1D CACNB2 CHRFAM7A CUL5 FAIM2 GHITM GPRIN1 GRIN3B GRINA ITPR1 ITPR2 MCOLN1 MCOLN2 MCOLN3 MCU ORAI1
PANX1 PANX3 PKD1 PKD1L1 PKD1L2 PKD1L3 PKD2L1 PKD2L2 PKDREJ PRKD2 PSEN1 RYR1 RYR2 SEC61A1 SLC11A2 SLC24A1 SLC24A3 SLC24A4 SLC24A5 SLC8A2 SLC8B1 TMBIM1 TMBIM4 TMBIM6 TMC1
TMC2 TMCO1 TMEM165 TPCN2 TRPA1 TRPC1 TRPC3 TRPC4 TRPC4AP TRPC5 TRPC6 TRPC7 TRPM1 TRPM2 TRPM3 TRPM6 TRPM7 TRPM8 TRPV1 TRPV2 TRPV3 TRPV4 TRPV5 TRPV6 UCP3

Gene set: calcium ion transmembrane transporter activity
Catalysis of the transfer of calcium (Ca) ions from one side of a membrane to the other. (Gene Ontology, GO_0015085)
Link: http://amigo.geneontology.org/amigo/term/GO:0015085
